Organism: Caenorhabditis elegans
Source: WormEnrichr library GO Biological Process 2018
Set type: genes annotated to a Gene Ontology biological process

Genes (11):
add-1 add-2 ani-1 eps-8 frg-1 ipla-2 ipla-3 plst-1 rho-1 syg-1 unc-87

Gene list: actin filament bundle organization (GO:0061572)
